GO term: postsynaptic neurotransmitter receptor internalization
Species: Sus scrofa
Database: Gene Ontology annotations
Description: A receptor-mediated endocytosis process that results in the internalization of a neurotransmitter receptor from the postsynaptic membrane endocytic zone into an endocytic vesicle.
Identifier: GO:0098884
Synonyms: postsynaptic neurotransmitter receptor endocytosis
Parent terms: is a vesicle-mediated transport in synapse; is a regulation of postsynaptic membrane neurotransmitter receptor levels; is a neurotransmitter receptor internalization; is a postsynaptic endocytosis
Aspect: biological process
Evidence codes: IBA biological aspect of ancestor; IEA electronic annotation

Genes annotated directly (5):
- MYO6 (myosin VI): involved in, IEA
- AP2M1 (adaptor related protein complex 2 subunit mu 1): involved in, IBA
- AP3M1 (adaptor related protein complex 3 subunit mu 1): involved in, IBA
- AP2B1 (adaptor related protein complex 2 subunit beta 1): involved in, IEA
- CALY (calcyon neuron specific vesicular protein): involved in, IEA
